GO term: snRNA import into nucleus
Species: Bos taurus
Database: Gene Ontology annotations
Description: The directed movement of snRNA, small nuclear ribonucleic acid into the nucleus.
Identifier: GO:0061015
Parent terms: is a RNA import into nucleus; is a snRNA transport
Aspect: biological process
Evidence codes: IEA electronic annotation; ISS sequence or structural similarity

Genes annotated directly (2):
- RAN (RAN, member RAS oncogene family): involved in, ISS
- SNUPN (snurportin 1): involved in, IEA
